Relations of Homo sapiens PRSS58 in curated interaction databases, through Pathway Commons

PRSS58 interacts with PIGR (BioGRID) [PMID 34638806].